Organism: Saccharomyces cerevisiae S288C
Source: Saccharomyces Genome Database phenotype annotations

Genes whose perturbation gives this phenotype (3):
- FOB1 (replication fork barrier binding protein FOB1): null, classical genetics, decreased rDNA recombination rate PMID:25822194
- POL4 (DNA-directed DNA polymerase IV): null, classical genetics, defect in homology-directed direct repeat recombination PMID:37070185; null, classical genetics, defect in homology-directed direct repeat recombination, with a stronger defect with longer repeat l PMID:37070185
- SMI1 (Smi1p): null, classical genetics, decreased rate of rDNA recombination measured by loss of an ADE2 marker integrated at the rDNA locus PMID:33837734

Further genes annotated to more specific terms (1):
SMC6

Phenotype: mitotic recombination: decreased rate
Measures of the rate of recombination or total recombination observed during the mitotic cell cycle.
Child terms with annotated genes: mitotic recombination: decreased rate (methyl methanesulfonate) (1)
